Relations of Homo sapiens MCAT in curated interaction databases, through Pathway Commons

MCAT interacts with AGMAT (BioGRID) [PMID 22939629]; ALAS1 (IntAct/BioGRID) [PMID 28514442, 33961781]; ALYREF (BioGRID) [PMID 33961781]; ANKRD28 (BioGRID) [PMID 33961781]; ASCC3 (HPRD) [PMID 17000644]; ATP5F1B (IntAct) [PMID 28892042]; ATXN2 (HPRD) [PMID 17000644]; ATXN2L (HPRD) [PMID 17000644]; C1QBP (IntAct) [PMID 28892042]; C1orf52 (BioGRID) [PMID 33961781]; CIRBP (BioGRID) [PMID 33961781]; CLK3 (HPRD) [PMID 17000644]; DAP3 (BioGRID) [PMID 33961781]; DBT (BioGRID) [PMID 33961781]; DDB2 (HPRD) [PMID 17000644]; DDX28 (IntAct/BioGRID) [PMID 28514442, 28892042, 33961781]; DLAT (IntAct) [PMID 28892042]; DLD (IntAct) [PMID 28892042]; DLST (IntAct) [PMID 28892042]; DOCK5 (IntAct/BioGRID) [PMID 32203420]; EIF1AD (BioGRID) [PMID 33961781]; EP300 (BioGRID) [PMID 33742100]; ERAL1 (IntAct/BioGRID) [PMID 26186194, 28892042, 33961781]; ESR1 (IntAct/BioGRID) [PMID 31527615]; EWSR1 (BioGRID) [PMID 22939629].
MCAT interacts with FAM120A (BioGRID) [PMID 33961781]; FAM98A (HPRD) [PMID 17000644]; FASTKD2 (IntAct/BioGRID) [PMID 28892042, 33961781]; GRB7 (IntAct/BioGRID) [PMID 31980649]; HADHA (IntAct) [PMID 28892042]; HDLBP (BioGRID) [PMID 36244648]; HNRNPA1 (IntAct/BioGRID) [PMID 26186194, 28514442, 33961781]; HNRNPDL (BioGRID) [PMID 26186194, 33961781]; HNRNPU (BioGRID) [PMID 33961781]; HSPA5 (IntAct) [PMID 28892042]; HSPA9 (IntAct) [PMID 28892042]; HSPD1 (IntAct) [PMID 28892042]; ITGAV (BioGRID) [PMID 22939629]; LBX1 (HPRD) [PMID 17000644]; LRPAP1 (HPRD) [PMID 17000644]; LRPPRC (IntAct) [PMID 28892042]; MALSU1 (IntAct/BioGRID) [PMID 28514442, 28892042, 33961781]; MAST1 (IntAct/BioGRID) [PMID 32707033]; MEIS1 (HPRD) [PMID 17000644]; METTL17 (IntAct/BioGRID) [PMID 28514442, 33961781]; MIEF1 (IntAct) [PMID 28892042]; MMGT1 (BioGRID) [PMID 26496610]; MRM3 (IntAct) [PMID 28892042]; MRPL30 (BioGRID) [PMID 33961781]; MRPL39 (BioGRID) [PMID 26186194, 33961781].
MCAT interacts with MRPL4 (IntAct/BioGRID) [PMID 26186194, 28514442, 33961781]; MRPL51 (BioGRID) [PMID 33961781]; MRPL58 (IntAct/BioGRID) [PMID 20186120]; MRPS10 (BioGRID) [PMID 33961781]; MRPS11 (IntAct/BioGRID) [PMID 28514442, 33961781]; MRPS15 (IntAct/BioGRID) [PMID 28514442, 33961781]; MRPS16 (BioGRID) [PMID 22939629, 33961781]; MRPS17 (BioGRID) [PMID 33961781]; MRPS18B (BioGRID) [PMID 33961781]; MRPS18C (BioGRID) [PMID 33961781]; MRPS2 (BioGRID) [PMID 33961781]; MRPS21 (BioGRID) [PMID 33961781]; MRPS22 (BioGRID) [PMID 33961781]; MRPS23 (BioGRID) [PMID 33961781]; MRPS24 (BioGRID) [PMID 33961781]; MRPS25 (BioGRID) [PMID 33961781]; MRPS26 (BioGRID) [PMID 33961781]; MRPS27 (BioGRID) [PMID 33961781]; MRPS28 (BioGRID) [PMID 33961781]; MRPS31 (BioGRID) [PMID 33961781]; MRPS33 (BioGRID) [PMID 33961781]; MRPS34 (IntAct/BioGRID) [PMID 28514442, 33961781]; MRPS35 (BioGRID) [PMID 33961781]; MRPS5 (BioGRID) [PMID 33961781]; MRPS6 (BioGRID) [PMID 33961781].
MCAT interacts with MRPS7 (BioGRID) [PMID 33961781]; MRPS9 (BioGRID) [PMID 33961781]; MTERF3 (IntAct/BioGRID) [PMID 28892042, 33961781]; MTERF4 (IntAct) [PMID 28892042]; MTG2 (IntAct) [PMID 28892042]; MYC (IntAct/BioGRID) [PMID 26496610]; MYCN (BioGRID) [PMID 35013218]; MYZAP (BioGRID) [PMID 26186194]; NCOR2 (HPRD) [PMID 17000644]; NDUFAB1 (IntAct) [PMID 28892042]; NGRN (BioGRID) [PMID 33961781]; NOA1 (IntAct/BioGRID) [PMID 28892042, 33961781]; NSUN4 (IntAct) [PMID 28892042]; NUFIP2 (HPRD) [PMID 17000644]; OGDH (IntAct/HPRD) [PMID 17000644, 28892042]; PBXIP1 (HPRD) [PMID 17000644]; PDHA1 (IntAct) [PMID 28892042]; PDHB (IntAct) [PMID 28892042]; PDK1 (IntAct) [PMID 28892042]; PDK2 (IntAct) [PMID 28892042]; PDK3 (IntAct) [PMID 28892042]; PLEKHA4 (BioGRID) [PMID 31091453]; PML (HPRD) [PMID 17000644]; POLR2M (BioGRID) [PMID 26186194]; POLRMT (IntAct) [PMID 28892042].
MCAT interacts with PPP6R3 (BioGRID) [PMID 33961781]; PREPL (BioGRID) [PMID 33961781]; PRKN (BioGRID) [PMID 35256949]; PRR3 (BioGRID) [PMID 33961781]; PTCD1 (IntAct/BioGRID) [PMID 28892042, 33961781]; PTCD3 (BioGRID) [PMID 33961781]; PTPN1 (BioGRID) [PMID 22939629]; RAF1 (BioGRID) [PMID 36244648]; RAVER1 (BioGRID) [PMID 22939629]; RBM3 (IntAct/BioGRID) [PMID 28514442, 33961781]; RBM33 (HPRD) [PMID 17000644]; RBMS2 (BioGRID) [PMID 33961781]; RBMS3 (BioGRID) [PMID 33961781]; RBMX (BioGRID) [PMID 26186194, 33961781]; RCC1L (BioGRID) [PMID 33961781]; RECQL4 (BioGRID) [PMID 29229926]; REEP5 (BioGRID) [PMID 26496610]; RLF (HPRD) [PMID 17000644]; RNF4 (BioGRID) [PMID 29180619]; RPL10 (BioGRID) [PMID 33961781]; RPUSD2 (BioGRID) [PMID 26344197]; RPUSD3 (BioGRID) [PMID 33961781]; RPUSD4 (BioGRID) [PMID 33961781]; RXRB (BioGRID) [PMID 26496610]; SHMT1 (BioGRID) [PMID 22939629].
MCAT interacts with SLC33A1 (BioGRID) [PMID 26496610]; SLIRP (IntAct) [PMID 28892042]; SPCS2 (BioGRID) [PMID 22939629]; SPTAN1 (BioGRID) [PMID 22939629]; SRSF3 (BioGRID) [PMID 33961781]; SUMO2 (HPRD) [PMID 17000644]; SUMO3 (IntAct) [PMID 17000644]; TAF5 (IntAct/BioGRID) [PMID 28514442, 33961781]; TAOK1 (BioGRID) [PMID 33961781]; TAOK2 (BioGRID) [PMID 33961781]; TAP1 (BioGRID) [PMID 22939629]; TFB1M (IntAct) [PMID 28892042]; TFEB (BioGRID) [PMID 26496610]; TMEM43 (BioGRID) [PMID 22939629]; TOMM40 (HPRD) [PMID 17000644]; TRIM67 (BioGRID) [PMID 36215168]; TRUB2 (BioGRID) [PMID 33961781]; TSR1 (HPRD) [PMID 17000644]; USF1 (BioGRID) [PMID 26496610]; USP14 (BioGRID) [PMID 30425250]; WDR5 (BioGRID) [PMID 26496610]; YARS2 (IntAct/BioGRID) [PMID 28892042, 33961781]; YBX1 (IntAct) [PMID 28892042]; ZFC3H1 (BioGRID) [PMID 33961781]; ZNF133 (BioGRID) [PMID 33961781].
MCAT interacts with ZNF324B (IntAct/BioGRID) [PMID 28514442, 33961781]; ZNF574 (BioGRID) [PMID 33961781]; ZRANB1 (BioGRID) [PMID 35944360]; ZYG11B (IntAct/BioGRID) [PMID 28514442, 33961781].